chemoattraction of serotonergic neuron axon
Homo sapiens, Gene Ontology annotations

The process in which a serotonergic neuron growth cone is directed to a specific target site in response to an attractive chemical signal.

Identifier: GO:0036517
Synonyms: chemoattraction of 5-HT axon; chemoattraction of serotonergic axon
Parent terms: is a chemoattraction of axon; part of serotonergic neuron axon guidance
Aspect: biological process
Evidence codes: IEA electronic annotation; ISS sequence or structural similarity

Genes annotated directly (1):
- WNT5A (Wnt family member 5A): involved in, ISS; IEA
